Organism: Homo sapiens
Source: Harmonizome dataset HMDB Metabolites of Enzymes
Set type: metabolite
Association: protein-metabolite associations by manual literature curation
Measurement: association by literature curation

Genes (34):
- PNPLA3 (patatin like domain 3, 1-acylglycerol-3-phosphate O-acyltransferase)
- APOA5 (apolipoprotein A5)
- LPL (lipoprotein lipase)
- PNLIPRP2 (pancreatic lipase related protein 2 (gene/pseudogene))
- MTTP (microsomal triglyceride transfer protein)
- DGAT1 (diacylglycerol O-acyltransferase 1)
- CPT1B (carnitine palmitoyltransferase 1B)
- LIPC (lipase C, hepatic type)
- CPT1A (carnitine palmitoyltransferase 1A)
- LIPA (lipase A, lysosomal acid type)
- MGLL (monoglyceride lipase)
- MOGAT3 (monoacylglycerol O-acyltransferase 3)
- MOGAT1 (monoacylglycerol O-acyltransferase 1)
- CETP (cholesteryl ester transfer protein)
- LIPG (lipase G, endothelial type)
- PNLIP (pancreatic lipase)
- CEL (carboxyl ester lipase)
- PNPLA4 (patatin like domain 4, phospholipase and triacylglycerol lipase)
- CES1 (carboxylesterase 1)
- APOB (apolipoprotein B)
- APOA1 (apolipoprotein A1)
- PNLIPRP1 (pancreatic lipase related protein 1)
- DGAT2 (diacylglycerol O-acyltransferase 2)
- APOA4 (apolipoprotein A4)
- CPT2 (carnitine palmitoyltransferase 2)
- CD36 (CD36 molecule (CD36 blood group))
- APOE (apolipoprotein E)
- LIPF (lipase F, gastric type)
- P4HB (prolyl 4-hydroxylase subunit beta)
- LIPE (lipase E, hormone sensitive type)
- PLB1 (phospholipase B1)
- MOGAT2 (monoacylglycerol O-acyltransferase 2)
- SLC27A1 (solute carrier family 27 member 1)
- APOC3 (apolipoprotein C3)

Gene list: TG(20:2n6/18:3(6Z,9Z,12Z)/20:3n6)
Link: http://www.hmdb.ca/metabolites/HMDB53473
